Carotid Artery, Internal, Dissection
Homo sapiens, Harmonizome dataset HuGE Navigator Gene-Phenotype Associations

Set type: phenotype
Association: gene-phenotype associations by automated GWAS curation
Measurement: genetic association by text-mining

Genes (11):
CBS, COL3A1, COL5A2, DUSP22, MMP1, MMP12, MMP3, MMP9, MTHFR, SERPINA1, SNTA1
